Relations of Homo sapiens ATP4B in curated interaction databases, through Pathway Commons

ATP4B interacts with AGO3 (IntAct/BioGRID) [PMID 21988832]; ATP4A (BioGRID) [PMID 17255364]; BPGM (IntAct/BioGRID) [PMID 21988832]; CCNDBP1 (IntAct/BioGRID) [PMID 21516116, 25416956]; CCT7 (IntAct/BioGRID) [PMID 30021884]; GPR42 (IntAct/BioGRID) [PMID 32296183]; STX1A (HPRD) [PMID 12651853]; ZC4H2 (IntAct/BioGRID) [PMID 32296183].
ATP4B is affected by magnesium ion (IntAct) [PMID 14681455, 19064992].
ATP4B is in a complex with ATP4A (IntAct/CORUM) [PMID 14681455, 17255364, 19064992].